SETD1A (SET domain containing 1A, histone lysine methyltransferase)
Homo sapiens, TransmiR v3, ChIP-seq

Level 1: binding at a predicted promoter (206):
hsa-mir-6090, hsa-mir-4734, hsa-mir-4784, hsa-mir-4530, hsa-mir-195, hsa-mir-3174, hsa-mir-4754, hsa-mir-3180-1, hsa-mir-4522, hsa-mir-9899, hsa-mir-3688-2, hsa-mir-4737, hsa-mir-9851, hsa-mir-10392, hsa-mir-5703, hsa-mir-1184-2, hsa-mir-1302-3, hsa-mir-320e, hsa-mir-4785, hsa-mir-5004, hsa-mir-6842, hsa-mir-1538, hsa-mir-196b, hsa-mir-4508, hsa-mir-200c,
hsa-mir-2861, hsa-mir-718, hsa-mir-320b-1, hsa-mir-5693, hsa-mir-6833, hsa-mir-651, hsa-mir-613, hsa-mir-4678, hsa-mir-1225, hsa-mir-10393, hsa-mir-6796, hsa-mir-10394, hsa-mir-486-1, hsa-mir-604, hsa-mir-146b, hsa-mir-563, hsa-mir-12133, hsa-mir-3908, hsa-mir-7845, hsa-mir-12127, hsa-mir-4444-2, hsa-mir-3928, hsa-mir-12115, hsa-mir-1285-2, hsa-mir-10522,
hsa-mir-4514, hsa-mir-6859-2, hsa-mir-3649, hsa-mir-3714, hsa-mir-181d, hsa-mir-1233-2, hsa-mir-449c, hsa-mir-548f-3, hsa-mir-449a, hsa-mir-3195, hsa-mir-6788, hsa-mir-12119, hsa-mir-4322, hsa-mir-4669, hsa-mir-545, hsa-mir-6077, hsa-mir-3927, hsa-mir-670, hsa-mir-10397, hsa-mir-181c, hsa-mir-3134, hsa-mir-3913-1, hsa-mir-1207, hsa-mir-4757, hsa-mir-4712,
hsa-mir-5696, hsa-mir-219a-1, hsa-mir-7112, hsa-mir-12136, hsa-mir-3180-3, hsa-mir-190a, hsa-mir-4802, hsa-mir-4793, hsa-mir-9903, hsa-mir-6770-2, hsa-mir-6730, hsa-mir-4743, hsa-mir-12114, hsa-mir-374b, hsa-mir-12128, hsa-mir-129-2, hsa-mir-12121, hsa-mir-8076, hsa-mir-34a, hsa-mir-6073, hsa-mir-3678, hsa-mir-5087, hsa-mir-210, hsa-mir-4660, hsa-mir-6883,
hsa-mir-3188, hsa-mir-4746, hsa-mir-1179, hsa-mir-6829, hsa-mir-10526, hsa-mir-4442, hsa-mir-661, hsa-mir-7-2, hsa-mir-3124, hsa-mir-564, hsa-mir-1233-1, hsa-mir-12135, hsa-mir-3199-1, hsa-mir-1302-2, hsa-mir-10396a, hsa-mir-125b-1, hsa-mir-1206, hsa-mir-3178, hsa-mir-6782, hsa-mir-4796, hsa-mir-3190, hsa-mir-1184-1, hsa-mir-12130, hsa-mir-6720, hsa-mir-100,
hsa-mir-615, hsa-mir-4486, hsa-mir-9718, hsa-mir-551a, hsa-let-7a-2, hsa-mir-3975, hsa-mir-12122, hsa-mir-132, hsa-mir-5188, hsa-mir-4794, hsa-mir-342, hsa-mir-197, hsa-mir-1234, hsa-mir-6131, hsa-mir-548f-5, hsa-mir-497, hsa-mir-4640, hsa-mir-6129, hsa-mir-1302-10, hsa-mir-330, hsa-mir-1843, hsa-mir-4638, hsa-mir-4710, hsa-mir-10399, hsa-mir-6529,
hsa-mir-11401, hsa-mir-3913-2, hsa-mir-3183, hsa-mir-3661, hsa-mir-3180-5, hsa-mir-374a, hsa-mir-1302-9, hsa-mir-3648-2, hsa-mir-9898, hsa-mir-5787, hsa-mir-1976, hsa-mir-12132, hsa-mir-2355, hsa-mir-3915, hsa-mir-3180-2, hsa-mir-4714, hsa-mir-4800, hsa-mir-141, hsa-mir-938, hsa-mir-5692c-2, hsa-mir-4767, hsa-mir-421, hsa-mir-1249, hsa-mir-4520-2, hsa-mir-568,
hsa-mir-1271, hsa-mir-550a-1, hsa-mir-4726, hsa-mir-3185, hsa-mir-10400, hsa-mir-3919, hsa-mir-3960, hsa-mir-212, hsa-mir-3143, hsa-mir-7155, hsa-mir-150, hsa-mir-6089-1, hsa-mir-6757, hsa-mir-4716, hsa-mir-10395, hsa-mir-10523, hsa-mir-1199, hsa-mir-3196, hsa-mir-6724-3, hsa-mir-4671, hsa-mir-1205, hsa-mir-4665, hsa-mir-1272, hsa-mir-639, hsa-mir-4667,
hsa-mir-1184-3, hsa-mir-4674, hsa-mir-6823, hsa-mir-6511a-2, hsa-mir-4492, hsa-mir-449b

Level 2: binding at a promoter supported by high-throughput data (693):
hsa-let-7a-1 hsa-let-7a-3 hsa-let-7b hsa-let-7d hsa-let-7e hsa-let-7f-1 hsa-let-7f-2 hsa-let-7g hsa-let-7i hsa-mir-101-1 hsa-mir-101-2 hsa-mir-103a-1 hsa-mir-103a-2 hsa-mir-106b hsa-mir-107 hsa-mir-10a hsa-mir-1178 hsa-mir-1180 hsa-mir-1181 hsa-mir-1183 hsa-mir-1204 hsa-mir-1226 hsa-mir-1227 hsa-mir-1228 hsa-mir-1229
hsa-mir-1236 hsa-mir-1237 hsa-mir-1238 hsa-mir-1244-1 hsa-mir-1248 hsa-mir-1254-1 hsa-mir-1255b-2 hsa-mir-1256 hsa-mir-125a hsa-mir-1262 hsa-mir-1266 hsa-mir-1268b hsa-mir-1273c hsa-mir-1273d hsa-mir-1273f hsa-mir-1273g hsa-mir-1276 hsa-mir-1277 hsa-mir-1278 hsa-mir-128-1 hsa-mir-1281 hsa-mir-1285-1 hsa-mir-1288 hsa-mir-1289-1 hsa-mir-1290
hsa-mir-1291 hsa-mir-1292 hsa-mir-1293 hsa-mir-1294 hsa-mir-1296 hsa-mir-1302-11 hsa-mir-1302-4 hsa-mir-1303 hsa-mir-1304 hsa-mir-1305 hsa-mir-1306 hsa-mir-1307 hsa-mir-130a hsa-mir-130b hsa-mir-1322 hsa-mir-1343 hsa-mir-135b hsa-mir-140 hsa-mir-148b hsa-mir-151a hsa-mir-1537 hsa-mir-1539 hsa-mir-15a hsa-mir-15b hsa-mir-16-1
hsa-mir-16-2 hsa-mir-17 hsa-mir-181a-2 hsa-mir-181b-2 hsa-mir-182 hsa-mir-1825 hsa-mir-183 hsa-mir-185 hsa-mir-186 hsa-mir-18a hsa-mir-1908 hsa-mir-1909 hsa-mir-191 hsa-mir-1910 hsa-mir-1914 hsa-mir-193a hsa-mir-196a-2 hsa-mir-19a hsa-mir-19b-1 hsa-mir-20a hsa-mir-21 hsa-mir-2110 hsa-mir-2116 hsa-mir-22 hsa-mir-224
hsa-mir-2276 hsa-mir-2277 hsa-mir-2278 hsa-mir-23a hsa-mir-23b hsa-mir-24-1 hsa-mir-24-2 hsa-mir-2467 hsa-mir-25 hsa-mir-26b hsa-mir-27a hsa-mir-27b hsa-mir-28 hsa-mir-2909 hsa-mir-29b-2 hsa-mir-29c hsa-mir-301a hsa-mir-301b hsa-mir-3064 hsa-mir-30a hsa-mir-30b hsa-mir-30c-1 hsa-mir-30c-2 hsa-mir-30d hsa-mir-30e
hsa-mir-31 hsa-mir-3115 hsa-mir-3116-1 hsa-mir-3120 hsa-mir-3121 hsa-mir-3122 hsa-mir-3126 hsa-mir-3127 hsa-mir-3128 hsa-mir-3130-2 hsa-mir-3132 hsa-mir-3133 hsa-mir-3136 hsa-mir-3137 hsa-mir-3138 hsa-mir-3140 hsa-mir-3146 hsa-mir-3150a hsa-mir-3153 hsa-mir-3155a hsa-mir-3157 hsa-mir-3158-1 hsa-mir-3160-1 hsa-mir-3161 hsa-mir-3162
hsa-mir-3163 hsa-mir-3164 hsa-mir-3165 hsa-mir-3173 hsa-mir-3175 hsa-mir-3176 hsa-mir-3177 hsa-mir-3179-1 hsa-mir-3179-4 hsa-mir-3184 hsa-mir-3189 hsa-mir-3192 hsa-mir-3193 hsa-mir-3197 hsa-mir-3198-1 hsa-mir-3198-2 hsa-mir-3199-2 hsa-mir-32 hsa-mir-3200 hsa-mir-3202-1 hsa-mir-320a hsa-mir-320b-2 hsa-mir-324 hsa-mir-326 hsa-mir-339
hsa-mir-33a hsa-mir-33b hsa-mir-340 hsa-mir-3605 hsa-mir-3607 hsa-mir-3609 hsa-mir-361 hsa-mir-3610 hsa-mir-3611 hsa-mir-3613 hsa-mir-3614 hsa-mir-3615 hsa-mir-3618 hsa-mir-3619 hsa-mir-3620 hsa-mir-3650 hsa-mir-3651 hsa-mir-3652 hsa-mir-3653 hsa-mir-3654 hsa-mir-3655 hsa-mir-3656 hsa-mir-3657 hsa-mir-3658 hsa-mir-365b
hsa-mir-3662 hsa-mir-3667 hsa-mir-3671 hsa-mir-3677 hsa-mir-3679 hsa-mir-3680-1 hsa-mir-3680-2 hsa-mir-3684 hsa-mir-3691 hsa-mir-3692 hsa-mir-378a hsa-mir-378j hsa-mir-3909 hsa-mir-3912 hsa-mir-3916 hsa-mir-3917 hsa-mir-3935 hsa-mir-3936 hsa-mir-3939 hsa-mir-3940 hsa-mir-3941 hsa-mir-3942 hsa-mir-3944 hsa-mir-3973 hsa-mir-3978
hsa-mir-423 hsa-mir-424 hsa-mir-425 hsa-mir-4257 hsa-mir-4258 hsa-mir-4263 hsa-mir-4285 hsa-mir-4292 hsa-mir-4295 hsa-mir-4296 hsa-mir-4306 hsa-mir-4308 hsa-mir-4315-1 hsa-mir-4315-2 hsa-mir-4320 hsa-mir-4326 hsa-mir-4422 hsa-mir-4427 hsa-mir-4434 hsa-mir-4435-1 hsa-mir-4435-2 hsa-mir-4438 hsa-mir-4440 hsa-mir-4441 hsa-mir-4444-1
hsa-mir-4448 hsa-mir-4449 hsa-mir-4453 hsa-mir-4458 hsa-mir-4459 hsa-mir-4461 hsa-mir-4467 hsa-mir-4469 hsa-mir-4470 hsa-mir-4473 hsa-mir-4474 hsa-mir-4479 hsa-mir-4482 hsa-mir-4485 hsa-mir-4489 hsa-mir-4498 hsa-mir-4499 hsa-mir-4503 hsa-mir-4504 hsa-mir-450a-1 hsa-mir-450a-2 hsa-mir-450b hsa-mir-4511 hsa-mir-4512 hsa-mir-4515
hsa-mir-4517 hsa-mir-4519 hsa-mir-452 hsa-mir-4523 hsa-mir-4525 hsa-mir-4534 hsa-mir-454 hsa-mir-4633 hsa-mir-4635 hsa-mir-4637 hsa-mir-4639 hsa-mir-4641 hsa-mir-4642 hsa-mir-4644 hsa-mir-4646 hsa-mir-4647 hsa-mir-4648 hsa-mir-4651 hsa-mir-4654 hsa-mir-4655 hsa-mir-4657 hsa-mir-4658 hsa-mir-4659a hsa-mir-4663 hsa-mir-4664
hsa-mir-4666a hsa-mir-4668 hsa-mir-4672 hsa-mir-4673 hsa-mir-4676 hsa-mir-4677 hsa-mir-4680 hsa-mir-4681 hsa-mir-4685 hsa-mir-4687 hsa-mir-4688 hsa-mir-4690 hsa-mir-4691 hsa-mir-4695 hsa-mir-4700 hsa-mir-4706 hsa-mir-4707 hsa-mir-4720 hsa-mir-4721 hsa-mir-4722 hsa-mir-4723 hsa-mir-4724 hsa-mir-4725 hsa-mir-4727 hsa-mir-4728
hsa-mir-4730 hsa-mir-4731 hsa-mir-4733 hsa-mir-4738 hsa-mir-4741 hsa-mir-4742 hsa-mir-4744 hsa-mir-4745 hsa-mir-4747 hsa-mir-4748 hsa-mir-4749 hsa-mir-4750 hsa-mir-4751 hsa-mir-4753 hsa-mir-4755 hsa-mir-4758 hsa-mir-4761 hsa-mir-4762 hsa-mir-4763 hsa-mir-4765 hsa-mir-4766 hsa-mir-4769 hsa-mir-4771-2 hsa-mir-4775 hsa-mir-4779
hsa-mir-4781 hsa-mir-4782 hsa-mir-4786 hsa-mir-4795 hsa-mir-4797 hsa-mir-4799 hsa-mir-4804 hsa-mir-484 hsa-mir-491 hsa-mir-4999 hsa-mir-499a hsa-mir-5000 hsa-mir-5001 hsa-mir-5003 hsa-mir-5006 hsa-mir-5008 hsa-mir-5009 hsa-mir-5010 hsa-mir-503 hsa-mir-5047 hsa-mir-505 hsa-mir-5088 hsa-mir-5089 hsa-mir-5090 hsa-mir-5091
hsa-mir-5094 hsa-mir-5095 hsa-mir-5096 hsa-mir-5187 hsa-mir-5192 hsa-mir-5194 hsa-mir-542 hsa-mir-544b hsa-mir-548aa-2 hsa-mir-548ac hsa-mir-548al hsa-mir-548am hsa-mir-548aq hsa-mir-548ar hsa-mir-548at hsa-mir-548au hsa-mir-548aw hsa-mir-548d-1 hsa-mir-548e hsa-mir-548j hsa-mir-548k hsa-mir-548l hsa-mir-548n hsa-mir-548o-2 hsa-mir-548s
hsa-mir-548t hsa-mir-548u hsa-mir-550a-2 hsa-mir-550a-3 hsa-mir-553 hsa-mir-554 hsa-mir-555 hsa-mir-556 hsa-mir-558 hsa-mir-5581 hsa-mir-5582 hsa-mir-5583-2 hsa-mir-5584 hsa-mir-5585 hsa-mir-5587 hsa-mir-562 hsa-mir-566 hsa-mir-567 hsa-mir-5687 hsa-mir-5690 hsa-mir-5695 hsa-mir-5697 hsa-mir-5706 hsa-mir-574 hsa-mir-576
hsa-mir-577 hsa-mir-579 hsa-mir-580 hsa-mir-581 hsa-mir-582 hsa-mir-583 hsa-mir-586 hsa-mir-588 hsa-mir-589 hsa-mir-590 hsa-mir-591 hsa-mir-593 hsa-mir-597 hsa-mir-598 hsa-mir-600 hsa-mir-601 hsa-mir-607 hsa-mir-6070 hsa-mir-6075 hsa-mir-6079 hsa-mir-6081 hsa-mir-609 hsa-mir-611 hsa-mir-612 hsa-mir-6124
hsa-mir-6125 hsa-mir-6132 hsa-mir-6133 hsa-mir-614 hsa-mir-616 hsa-mir-619 hsa-mir-620 hsa-mir-621 hsa-mir-623 hsa-mir-624 hsa-mir-625 hsa-mir-626 hsa-mir-627 hsa-mir-628 hsa-mir-629 hsa-mir-630 hsa-mir-632 hsa-mir-634 hsa-mir-635 hsa-mir-636 hsa-mir-637 hsa-mir-638 hsa-mir-640 hsa-mir-641 hsa-mir-643
hsa-mir-644a hsa-mir-647 hsa-mir-648 hsa-mir-6501 hsa-mir-6504 hsa-mir-6505 hsa-mir-6506 hsa-mir-6508 hsa-mir-6509 hsa-mir-6511a-1 hsa-mir-6511b-1 hsa-mir-6512 hsa-mir-6513 hsa-mir-6514 hsa-mir-6515 hsa-mir-6516 hsa-mir-652 hsa-mir-658 hsa-mir-659 hsa-mir-664a hsa-mir-664b hsa-mir-671 hsa-mir-6717 hsa-mir-6719 hsa-mir-6721
hsa-mir-6727 hsa-mir-6728 hsa-mir-6729 hsa-mir-6732 hsa-mir-6733 hsa-mir-6734 hsa-mir-6735 hsa-mir-6736 hsa-mir-6737 hsa-mir-6739 hsa-mir-6740 hsa-mir-6741 hsa-mir-6742 hsa-mir-6743 hsa-mir-6745 hsa-mir-6746 hsa-mir-6747 hsa-mir-6748 hsa-mir-6749 hsa-mir-6750 hsa-mir-6751 hsa-mir-6752 hsa-mir-6753 hsa-mir-6754 hsa-mir-6755
hsa-mir-6758 hsa-mir-6759 hsa-mir-6762 hsa-mir-6763 hsa-mir-6764 hsa-mir-6766 hsa-mir-6767 hsa-mir-6768 hsa-mir-6769a hsa-mir-6770-1 hsa-mir-6770-3 hsa-mir-6772 hsa-mir-6773 hsa-mir-6775 hsa-mir-6776 hsa-mir-6777 hsa-mir-6778 hsa-mir-6779 hsa-mir-6780a hsa-mir-6780b hsa-mir-6781 hsa-mir-6783 hsa-mir-6785 hsa-mir-6786 hsa-mir-6787
hsa-mir-6789 hsa-mir-6790 hsa-mir-6793 hsa-mir-6797 hsa-mir-6798 hsa-mir-6799 hsa-mir-6800 hsa-mir-6801 hsa-mir-6802 hsa-mir-6803 hsa-mir-6804 hsa-mir-6805 hsa-mir-6806 hsa-mir-6807 hsa-mir-6808 hsa-mir-6810 hsa-mir-6812 hsa-mir-6813 hsa-mir-6816 hsa-mir-6817 hsa-mir-6818 hsa-mir-6819 hsa-mir-6820 hsa-mir-6821 hsa-mir-6822
hsa-mir-6824 hsa-mir-6825 hsa-mir-6826 hsa-mir-6827 hsa-mir-6830 hsa-mir-6831 hsa-mir-6832 hsa-mir-6834 hsa-mir-6835 hsa-mir-6836 hsa-mir-6837 hsa-mir-6838 hsa-mir-6839 hsa-mir-6840 hsa-mir-6843 hsa-mir-6844 hsa-mir-6845 hsa-mir-6846 hsa-mir-6847 hsa-mir-6848 hsa-mir-6849 hsa-mir-6850 hsa-mir-6851 hsa-mir-6852 hsa-mir-6853
hsa-mir-6854 hsa-mir-6855 hsa-mir-6856 hsa-mir-6857 hsa-mir-6858 hsa-mir-6859-1 hsa-mir-6859-3 hsa-mir-6860 hsa-mir-6861 hsa-mir-6862-1 hsa-mir-6862-2 hsa-mir-6864 hsa-mir-6865 hsa-mir-6866 hsa-mir-6868 hsa-mir-6869 hsa-mir-6870 hsa-mir-6871 hsa-mir-6873 hsa-mir-6874 hsa-mir-6875 hsa-mir-6876 hsa-mir-6877 hsa-mir-6878 hsa-mir-6879
hsa-mir-6880 hsa-mir-6881 hsa-mir-6882 hsa-mir-6884 hsa-mir-6885 hsa-mir-6886 hsa-mir-6888 hsa-mir-6889 hsa-mir-6890 hsa-mir-6892 hsa-mir-6893 hsa-mir-6894 hsa-mir-6895 hsa-mir-7-1 hsa-mir-7106 hsa-mir-7107 hsa-mir-7108 hsa-mir-7109 hsa-mir-7110 hsa-mir-7111 hsa-mir-7113 hsa-mir-7114 hsa-mir-7150 hsa-mir-7161 hsa-mir-744
hsa-mir-760 hsa-mir-761 hsa-mir-762 hsa-mir-765 hsa-mir-769 hsa-mir-7703 hsa-mir-7705 hsa-mir-7706 hsa-mir-7851 hsa-mir-7854 hsa-mir-7856 hsa-mir-7974 hsa-mir-7976 hsa-mir-8055 hsa-mir-8057 hsa-mir-8063 hsa-mir-8064 hsa-mir-8072 hsa-mir-8073 hsa-mir-8075 hsa-mir-8077 hsa-mir-8085 hsa-mir-8086 hsa-mir-877 hsa-mir-922
hsa-mir-924 hsa-mir-92a-1 hsa-mir-92b hsa-mir-93 hsa-mir-933 hsa-mir-937 hsa-mir-939 hsa-mir-940 hsa-mir-941-1 hsa-mir-941-2 hsa-mir-941-3 hsa-mir-941-4 hsa-mir-941-5 hsa-mir-942 hsa-mir-943 hsa-mir-96 hsa-mir-98 hsa-mir-99b
